Organism: Homo sapiens
Source: Enrichr library Rummagene signatures
Set type: gene sets mined from supplementary tables of open-access papers
Resource: https://rummagene.com/

Labelled up (340):
DOCK10, ATP8B1, PSD3, SLC4A8, RFLNA, ADAMTS12, PTPRF, NCBP3, GPAT4, FAM227B, TMEM170B, CNN1, APOBEC3B, FARP2, VAT1L, NEDD9, PTMS, UQCC5, CCSAP, ZNF146, BAG5, MYOCD, CASK, PPM1H, RAB1A,
SLAMF8, KDM7A, TUFT1, GRSF1, RNF32, ZBTB21, NAA11, LRRC15, KANSL1L, FANCB, COL4A5, SH2D4A, FPR1, GPR27, C8orf44-SGK3, FOXRED2, TENM2, THBS2, MTMR11, TVP23B, SHROOM2, ALDH5A1, PCNX1, TSEN2, CRISPLD2,
CACNA1A, ALDH1B1, SREBF2, HMGB1, BIRC5, CT45A10, SLCO2A1, SLC25A13, CDC50A, ITPRIPL1, SMARCE1, MOB4, NAA16, PBX1, ACADSB, IFT81, PDE4A, ANXA3, GSTT1, IGF1R, PNPLA3, ADAMTS16, ANO4, ACKR3, CPS1,
CSF1R, CYTL1, SDK1, F11R, NIPA2, MTMR3, SERPINA1, SERTAD4, CYP2S1, MRPS14, ERO1B, SPECC1L, TUBB, GCFC2, NLGN1, INHBA, TARS3, APOBEC3H, NCKAP1, LUM, CT45A8, H2AZ2, DAZ4, CSMD1, DCLK1,
NT5DC2, SLC6A8, AP1S3, ARHGAP28, DPY19L2P1, ANKRD46, MAOA, ZNF880, DFFB, GEMIN6, DZIP1, DAZ1, HHAT, ST3GAL5, SCG5, ENTPD4, KRT15, TBC1D25, P3H2, BOK, EIF4E, SERPINA6, MRAS, SFI1, CNTNAP2,
DYNLT3, OPA1, TLCD3A, MIEF1, MKI67, NES, TVP23C, IL11RA, ST6GAL2, ELF4, HAT1, PRR9, SLC22A1, PCDHB13, EDN1, PPIF, TMEM178A, GNG4, CCN4, ANKRD1, CALR, CYB5R5, FAM204A, DISC1, RPLP0P6,
ZNF136, APPL1, CREM, QKI, CT45A9, GPR143, PHC3, TRPM2, MEST, MARVELD2, PKIB, ADGRL1, CROT, HAPLN1, PRDM1, ARPC5, CT45A3, ORC4, PLEKHA3, HCLS1, PCDHB16, APH1B, KIF5C, TNRC6B, PRDX2,
OLFML3, GIMAP5, BTBD3, ZNF585A, PKNOX2, PLEKHG2, ABCB1, ALOX5AP, ADCY7, CT45A1, TNFRSF19, PCDHAC2, VASH2, ODAPH, ZNF286A, HNRNPU, MME, ZBED6, PSD4, BDKRB1, UACA, ENAH, POLR3D, BTD, DAZ3,
ARL10, SERPINI1, ACTBL2, LYRM1, SAPCD1, PIAS2, ABCB4, TCF4, CAB39, PPP1R12B, CT45A2, DISP1, AKAP13, LTB4R2, PABPC1L, PLPP4, GCSH, UBE2B, DAZL, LYPD1, TGFB2, MINDY2, PCBP3, FAM221A, GADD45G,
SGK1, SPIN4, DTWD2, CYP20A1, ANK3, SERTAD3, DUSP2, PPARA, CT45A6, FGF11, DIXDC1, CRAMP1, MEGF8, ACBD7, CDC42EP5, TMEM119, MRPL27, CSRP1, PTPRU, GREM1, MYBL1, GABRB3, DLC1, ZNF8, TMEM164,
TNS1, PLAC8, COL12A1, FABP6, ASXL2, TICAM2, FNDC5, CYTH4, COLEC12, PENK, DAZ2, GPRASP2, PDGFRB, FBXW7, LBR, UFM1, FLT1, DICER1, TVP23C-CDRT4, DPY19L2P2, S100A2, MICAL2, SRGN, AFF3, RBAK,
UBL3, SCG2, PGAP3, SFT2D1, SORL1, MLEC, APOBEC3G, CASP8AP2, FKBP7, LANCL1, GPD2, LPAR3, SERPINB7, C2CD2, NMT2, ZCCHC2, TRIM7, STEAP2, MBTD1, APOBEC3F, PDLIM5, KLHL13, SACS, ATF7IP2, ARHGEF39,
CT45A7, TMEM237, GPR157, DPY19L2, PANK1, HMGCS1, TRIM58, CT45A5, ZNF286B, LACTB, AGAP1, RAP1GAP2, SHPRH, ASTN1, MXD1, PRRG1, RPLP0, SARAF, APOBEC3D, KLHL23, SGK3, PEX11B, ZNF804A, ZNF585B, RNF207,
LCP1, NXF2B, TXNL4A, ZNF608, CLSTN2, SUSD5, MAP7D3, ARMCX5-GPRASP2, ITSN1, TPM1, NXF2, PCDHB8, MYL9, CCDC152, NCAM1

Set: PMC6237764-41388 2018 400 MOESM9 ESM.xlsx-N1KO up-NPM1P21
Study: PMC6237764
